# positive regulation of DNA replication initiation

Organism: Candida parapsilosis CDC317
Source: Gene Ontology annotations
Aspect: biological process
Evidence codes: IEA electronic annotation

Any process that activates or increases the frequency, rate or extent of DNA replication initiation involved in mitotic DNA replication.

Genes annotated directly (2):
- CDC7 (serine/threonine protein kinase): acts upstream of or within, IEA
- CDC6 (AAA family ATPase): acts upstream of or within, IEA

Identifier: GO:1903468
Synonyms: positive regulation of DNA replication initiation involved in mitotic cell cycle DNA replication; up regulation of DNA replication initiation involved in mitotic cell cycle DNA replication; up regulation of DNA replication initiation involved in mitotic DNA replication; up-regulation of DNA replication initiation involved in mitotic cell cycle DNA replication; up-regulation of DNA replication initiation involved in mitotic DNA replication; upregulation of DNA replication initiation involved in mitotic cell cycle DNA replication
Parent terms: is a positive regulation of DNA-templated DNA replication initiation; is a positive regulation of mitotic cell cycle DNA replication; is a regulation of mitotic DNA replication initiation
Regulates: positively regulates mitotic DNA replication initiation
